microRNA set: PIK3CG
Species: Homo sapiens
Database: miEAA, miRTarBase mature

microRNAs (39):
hsa-miR-4679, hsa-miR-548az-3p, hsa-miR-548g-3p, hsa-miR-3689b-5p, hsa-miR-603, hsa-miR-26b-5p, hsa-miR-4789-5p, hsa-miR-125a-5p, hsa-miR-10a-5p, hsa-miR-548a-3p, hsa-miR-142-3p, hsa-miR-3163, hsa-miR-190a-3p, hsa-miR-511-3p, hsa-miR-7-5p, hsa-miR-5011-5p, hsa-miR-34a-5p, hsa-miR-3689a-5p, hsa-miR-8485, hsa-miR-3689f, hsa-miR-410-3p, hsa-miR-5582-3p, hsa-miR-148b-3p, hsa-miR-126-3p, hsa-miR-4789-3p,
hsa-miR-5580-3p, hsa-miR-127-3p, hsa-miR-3689e, hsa-miR-362-3p, hsa-miR-196b-5p, hsa-miR-29b-3p, hsa-miR-548ar-3p, hsa-miR-3941, hsa-miR-1277-5p, hsa-miR-548e-3p, hsa-miR-26a-5p, hsa-miR-329-3p, hsa-miR-548f-3p, hsa-miR-27a-3p
